Cell type: Goblet cells, Gut
Species: Homo sapiens
Database: singleCellBase
Papers: High-Resolution mRNA and Secretome Atlas of Human Enteroendocrine Cells
Tissue: Gut

Markers, PMID 32407674 (1):
MUC2
